MN1 (Homo sapiens): relations recorded in curated interaction databases

MN1 interacts with ANAPC7 (BioGRID) [PMID 31839203]; DDX39A (BioGRID) [PMID 31839203]; E2F7 (BioGRID) [PMID 31839203]; EIF4A2 (BioGRID) [PMID 31839203]; EP300 (BioGRID/HPRD) [PMID 12569362]; HNF4A (BIND) [PMID 14988562]; HOXA3 (BioGRID) [PMID 31839203]; KCTD5 (BioGRID) [PMID 31839203]; KIF11 (BioGRID) [PMID 31839203]; KRT10 (BioGRID) [PMID 31839203]; LMO1 (BioGRID) [PMID 33961781]; LMO2 (IntAct/BioGRID) [PMID 28514442, 33961781]; LMO3 (BioGRID) [PMID 33961781]; MOB2 (BioGRID) [PMID 31839203]; NCOA3 (BioGRID) [PMID 12569362]; ONECUT1 (BIND) [PMID 14988562]; PADI6 (BioGRID) [PMID 33961781]; PBX1 (BioGRID) [PMID 31839203]; PKNOX1 (BioGRID) [PMID 31839203]; PNN (BioGRID) [PMID 31839203]; PRC1 (BioGRID) [PMID 31839203]; PRKDC (BioGRID) [PMID 31839203]; RING1 (BioGRID) [PMID 31839203]; SMU1 (BioGRID) [PMID 31839203]; SPIN2B (BioGRID) [PMID 31839203].
MN1 interacts with TNPO1 (BioGRID) [PMID 31839203]; TOP2A (BioGRID) [PMID 31839203]; TPM3 (BioGRID) [PMID 31839203]; VIRMA (BioGRID) [PMID 29507755]; ZBTB24 (BioGRID) [PMID 31839203].